# regulation of autophagy (GO:0010506)

Organism: Drosophila melanogaster
Source: FlyEnrichr library GO Biological Process GeneRIF Predicted zscore
Set type: genes predicted for the term from their co-expression with genes already linked to it

Genes (9):
egg, pins, Ada3, hpo, Prp40, Brf, Chro, Caf1-55, Cbp80
